Organism: Homo sapiens
Source: Enrichr library Rummagene signatures
Set type: gene sets mined from supplementary tables of open-access papers
Resource: https://rummagene.com/

Labelled up (31):
- IARS1 (isoleucyl-tRNA synthetase 1)
- YWHAZ (tyrosine 3-monooxygenase/tryptophan 5-monooxygenase activation protein zeta)
- BAG3 (BAG cochaperone 3)
- SEC31A (SEC31 homolog A, COPII component)
- NPM1 (nucleophosmin 1)
- IFIT1 (interferon induced protein with tetratricopeptide repeats 1)
- PDIA5 (protein disulfide isomerase family A member 5)
- IFIT1B (interferon induced protein with tetratricopeptide repeats 1B)
- NOLC1 (nucleolar and coiled-body phosphoprotein 1)
- ERO1A (endoplasmic reticulum oxidoreductase 1 alpha)
- LSM1 (LSM1 homolog, mRNA degradation associated)
- DCP1A (decapping mRNA 1A)
- CNOT4 (CCR4-NOT transcription complex subunit 4)
- CKS1B (CDC28 protein kinase regulatory subunit 1B)
- SSR1 (signal sequence receptor subunit 1)
- EIF4G1 (eukaryotic translation initiation factor 4 gamma 1)
- CNOT2 (CCR4-NOT transcription complex subunit 2)
- IGFBP1 (insulin like growth factor binding protein 1)
- XPOT (exportin for tRNA)
- H2AX (H2A.X variant histone)
- CCL2 (C-C motif chemokine ligand 2)
- TARS1 (threonyl-tRNA synthetase 1)
- KIF5B (kinesin family member 5B)
- DDX10 (DEAD-box helicase 10)
- EXOSC9 (exosome component 9)
- EXOSC10 (exosome component 10)
- EXOC2 (exocyst complex component 2)
- EXOSC2 (exosome component 2)
- MTREX (Mtr4 exosome RNA helicase)
- CNOT6 (CCR4-NOT transcription complex subunit 6)
- YIF1A (Yip1 interacting factor homolog A, membrane trafficking protein)

Set: PMC5364060-NIHMS808256-supplement-supp table1.xlsx-ST1b-G2M Pathways Up - Genes-Unfolded Protein Response
Study: PMC5364060
